Gene-disease associations from all sources, text mining included, DisGeNET
Organism: Homo sapiens
Each line gives the genes, then the name.

MYOM2 -> Non-Secretory Plasma Cell Myeloma
CDH1, GJB2, IGF2R, CADM1, FOXP1 -> Non-Small Cell Adenocarcinoma
LRP2 -> Non-acidotic proximal tubulopathy
KRAS, MMP9 -> Non-advanced adenomas
HGF, P2RY12 -> Non-allergic rhinitis
TARDBP -> Non-amnestic Alzheimer disease
COX2, PTGS2, NLRP3, MTCO2P12 -> Non-bacterial prostatitis
SERPINA1 -> Non-cirrhotic portal hypertension
IFNG, GLIS3 -> Non-diabetic hyperglycemia
APOE, ACE, RGS2, GDF15, COL18A1 -> Non-dipping
IFNG, IGFALS, SOD1, C9orf72 -> Non-fluent aphasia
BCL2 -> Non-follicular lymphoma
MMP9, TIMP1 -> Non-herpetic acute limbic encephalitis
TNF -> Non-infectious anterior uveitis
MIR143 -> Non-infectious systemic inflammatory response syndrome
INS, PDX1, TGM2, MAFA -> Non-insulin-dependent diabetes mellitus with unspecified complications
CDX2, ETV6, PPARG, SYN2 -> Non-intestinal type adenocarcinoma
IGF2 -> Non-involuting congenital hemangioma
FGF23 -> Non-occlusive mesenteric ischemia
IL1B -> Non-organic sleep disorder
CRP, TNF, ACR, HLA-B, IL17A -> Non-radiographic axial spondyloarthritis
GNAO1, HLA-DQB1, HLA-DQB2 -> Non-rapid eye movement parasomnia
VEGFA -> Non-scarring alopecia
ATP1A4, NDUFS1, TXNRD1, UQCRC2, HSD17B6 -> Non-seminoma testicular cancer
CA2 -> Non-specific brain syndrome
ACAD8 -> Non-specific colitis
MYBPC3, SERPINA5, RYR1, SCN5A, TPM2 -> Non-sustained ventricular tachycardia
DICER1, TNF, FNDC5 -> Non-toxic multinodular goiter
CD28, CD80, CD86, CTLA4, TGFB1 -> Non-toxic nodular goiter
PLAT, NR4A3 -> Non-venereal endemic syphilis
NCKIPSD, AHI1, ASZ1 -> Nonbacterial gastroenteritis
CLCN1, SCN4A -> Nondystrophic myotonia
LRBA, ENO1 -> Nonerosive Arthritis
PLXNA2, CFH, STC1 -> Nonexudative age-related macular degeneration
DEFB1, DEFB4A, DEFB103B, DEFB103A, DEFB4B -> Nongonococcal cervicitis
ACAD8 -> Noninfectious colitis
EPCAM -> Noninfective neonatal diarrhea
ERBB2 -> Noninfiltrating intraductal papillary adenocarcinoma
TP53 -> Noninvasive carcinoma ex pleomorphic adenoma
SMUG1 -> Nonischemic priapism
